Non-integrin membrane-ECM interactions
Homo sapiens, miEAA, miRPathDB Reactome mature

microRNAs (7):
hsa-miR-143-3p, hsa-miR-29b-3p, hsa-miR-302a-5p, hsa-miR-29a-3p, hsa-miR-4637, hsa-miR-16-5p, hsa-miR-29c-3p
